Organism: Homo sapiens
Source: Human Phenotype Ontology gene annotations

Genes with this phenotype in their diseases (18):
- ADAMTS10 (ADAM metallopeptidase with thrombospondin type 1 motif 10): Weill-Marchesani syndrome 1 (OMIM:277600)
- BGN (biglycan): X-linked spondyloepimetaphyseal dysplasia (OMIM:300106)
- BMPR1B (bone morphogenetic protein receptor type 1B): Brachydactyly type A1 (ORPHA:93388, occasional)
- DDR2 (discoidin domain receptor tyrosine kinase 2): spondyloepimetaphyseal dysplasia-short limb-abnormal calcification syndrome (OMIM:271665)
- DNMT3A (DNA methyltransferase 3 alpha): Heyn-Sproul-Jackson syndrome (OMIM:618724)
- EXTL3 (exostosin like glycosyltransferase 3): Skeletal dysplasia-T-cell immunodeficiency-developmental delay syndrome (ORPHA:508533, frequent)
- FBN1 (fibrillin 1): Weill-Marchesani syndrome 2, dominant (OMIM:608328)
- FGFR1 (fibroblast growth factor receptor 1): osteoglophonic dysplasia (OMIM:166250)
- GDF5 (growth differentiation factor 5): Brachydactyly type A1 (ORPHA:93388, occasional)
- GLB1 (galactosidase beta 1): GM1 gangliosidosis type 1 (ORPHA:79255, occasional)
- IFT140 (intraflagellar transport 140): short-rib thoracic dysplasia 9 with or without polydactyly (OMIM:266920, 1/1)
- IHH (Indian hedgehog signaling molecule): Brachydactyly type A1 (ORPHA:93388, occasional)
- MMP14 (matrix metallopeptidase 14): Multicentric osteolysis-nodulosis-arthropathy spectrum (ORPHA:371428, frequent)
- MMP2 (matrix metallopeptidase 2): Multicentric osteolysis-nodulosis-arthropathy spectrum (ORPHA:371428, frequent); multicentric osteolysis, nodulosis, and arthropathy (OMIM:259600, 1/1)
- NPR2 (natriuretic peptide receptor 2): acromesomelic dysplasia 1, Maroteaux type (OMIM:602875)
- PDE4D (phosphodiesterase 4D): PDE4D haploinsufficiency syndrome (ORPHA:439822, very frequent)
- SLC26A2 (solute carrier family 26 member 2): Atelosteogenesis type II (ORPHA:56304, frequent)
- TFE3 (transcription factor binding to IGHM enhancer 3): intellectual developmental disorder, X-linked, syndromic, with pigmentary mosaicism and coarse facies (OMIM:301066, 1/2)

Genes in whose patients this phenotype was looked for and not seen (1):
- MMP14 : Winchester syndrome (OMIM:277950, 0/2)

Further genes annotated to more specific terms (1):
- GNAS (GNAS complex locus)

Phenotype: Broad metacarpals
Abnormally broad metacarpal bones.
Identifier: HP:0001230
Synonyms: Wide long bones of hand; Wide metacarpals
Parent terms: is a Abnormal metacarpal morphology
Child terms with annotated genes: Broad 1st metacarpal (1)
